# spastic locomotion

Organism: Caenorhabditis elegans
Source: WormBase phenotype annotations

Animals exhibit uncharacteristic muscle contractions during the process by which they travel from one location to another.

Genes whose perturbation gives this phenotype (5):
- acr-2 (Acetylcholine receptor subunit beta-type acr-2): (allele) WBPaper00038410
- goa-1 (Guanine nucleotide-binding protein G(o) subunit alpha): (allele) WBPaper00062031
- gtl-2 (LSDAT_euk domain-containing protein): (allele) WBPaper00038410
- unc-49 (Gamma-aminobutyric acid receptor subunit beta;Neur_chan_memb domain-containing protein;Neurotransmitter-gated ion-channel ligand-binding domain-containing protein;Neurotransmitter-gated ion-channel transmembrane domain-containing protein;uncharacterized protein): (allele) WBPaper00060194; (allele) WBPaper00066861
- zig-10 (Ig-like domain-containing protein): (allele) WBPaper00049101

Further genes annotated to more specific terms (42):
- 21ur-15611 (ncRNA)
- 21ur-8828 (ncRNA)
- bus-12 (uncharacterized protein)
- bus-16
- bus-17 (Hexosyltransferase)
- bus-18 (Lysophosphatidylinositol acyltransferase 10)
- bus-19 (VTT domain-containing protein)
- bus-4 (N-acetylgalactosaminide beta-1,3-galactosyltransferase)
- bus-5 (dTDP-D-glucose 4,6-dehydratase)
- bus-8A (Ovule protein)
- bus-8B (Alpha-1,3/1,6-mannosyltransferase ALG2)
- cuti-1 (Protein cuti-1)
- exp-2 (BTB domain-containing protein)
- gas-2
- glf-1 (Amine oxidase domain-containing protein)
- hpa-1 (Receptor L-domain domain-containing protein)
- let-51
- let-52
- let-56
- let-58
- let-59
- let-60 (Ras protein let-60)
- lev-11 (Levamisole resistant protein 11;Tropomyosin;Tropomyosin isoforms a/b/d/f;Tropomyosin isoforms c/e)
- mau-5
- pst-1 (Adenosine 3'-phospho 5'-phosphosulfate transporter 1)
- slo-1 (BK channel;Calcium-activated potassium channel slo-1)
- snb-1 (Synaptobrevin-1)
- snt-1 (C2 domain-containing protein;Synaptotagmin-1)
- srf-10
- srf-3 (UDP-galactose/UDP-N-acetylglucosamine transporter srf-3)
- tra-3 (Calpain-5)
- twk-18 (TWiK family of potassium channels protein 18)
- unc-22 (Twitchin;non-specific serine/threonine protein kinase)
- unc-25 (Glutamate decarboxylase;Glutamate decarboxylase 1)
- unc-26 (Synaptojanin)
- unc-30 (Homeobox domain-containing protein;Homeobox protein unc-30)
- unc-43 (Calcium/calmodulin-dependent protein kinase II association-domain domain-containing protein;Calcium/calmodulin-dependent protein kinase type II)
- unc-46 (Lysosome-associated membrane glycoprotein 5)
- unc-47 (Vesicular GABA transporter)
- unc-54 (Myosin-4)
- unc-58 (Potassium channel domain-containing protein;Uncoordinated protein 58)
- unc-68 (Ryanodine receptor)

Identifier: WBPhenotype:0001701
Parent terms: is a locomotor coordination variant
Child terms with annotated genes: movement erratic (1); twitcher (11); jerky movement (5); shrinker (10); shaker (1); skiddy (16)
